Organism: Homo sapiens
Source: Harmonizome dataset HMDB Metabolites of Enzymes
Set type: metabolite
Association: protein-metabolite associations by manual literature curation
Measurement: association by literature curation

Genes (34):
APOA1 APOA4 APOA5 APOB APOC3 APOE CD36 CEL CES1 CETP CPT1A CPT1B CPT2 DGAT1 DGAT2 LIPA LIPC LIPE LIPF LIPG LPL MGLL MOGAT1 MOGAT2 MOGAT3
MTTP P4HB PLB1 PNLIP PNLIPRP1 PNLIPRP2 PNPLA3 PNPLA4 SLC27A1

Set: TG(22:5(4Z,7Z,10Z,13Z,16Z)/20:1(11Z)/22:6(4Z,7Z,10Z,13Z,16Z,19Z))
Link: http://www.hmdb.ca/metabolites/HMDB55003
